# NONHSAG030053

Organism: Homo sapiens
Source: miEAA, NPInter mature

microRNAs (3):
hsa-miR-18a-3p hsa-miR-18b-5p hsa-miR-4735-5p
